Organism: Saccharomyces cerevisiae S288C
Source: Saccharomyces Genome Database phenotype annotations

Genes whose perturbation gives this phenotype (4):
- FLO1 (flocculin FLO1): null, classical genetics PMID:19013280
- FLO11 (Flo11p): null, classical genetics PMID:19160455
- FLO8 (pseudo): null, classical genetics PMID:8757402; null, classical genetics PMID:18001350
- MSS11 (Mss11p): null, classical genetics PMID:22384390

Further genes annotated to more specific terms (1):
- MNN2 (alpha-1,2-mannosyltransferase MNN2)

Phenotype: flocculation: absent
Adhesion and aggregation of cells in liquid culture to produce clumps of cells.
Child terms with annotated genes: flocculation: absent (calcium dichloride) (1)
